Hypoxanthine guanine phosphoribosyltransferase deficiency
Homo sapiens, Enrichr library Rare Diseases GeneRIF ARCHS4 Predictions

Set type: genes associated with a disease
Resource: https://www.ncbi.nlm.nih.gov/gene/about-generif

Genes (200):
PLEKHB1, SYT1, KIF5A, CAMK2A, SPTBN4, CASKIN1, JPH3, GNB1, SLC6A17, ADORA1, CAMK2N1, FAIM2, DIRAS2, SMIM10L2B, ARHGEF25, KLC2, ARF3, FBXO41, DLG4, PPFIA3, SLC1A2, CPLX2, SYP, SYN1, CHD5,
PITPNM3, KCNJ10, ITPK1, KCNIP3, ATP1A3, SEPTIN4, GDI1, IQSEC2, ASPNAT, PDE2A, ABCA2, SULT4A1, SERPINI1, PSD, SLC17A7, CLIP2, TMEM59L, AGAP2, NRXN2, NDFIP1, TPPP, PAQR6, LMTK3, PLEKHM2, RPH3A,
HPCAL4, NPTX1, MAP1A, RUNDC3A, MTSS2, RIMS3, AGAP3, KCNQ2, GALNT17, AIFM3, MAPK8IP2, HPCA, NGEF, KCNS1, CERS1, DIRAS1, B3GAT1, TMEM151B, ATP13A2, KCNT1, OLFM1, RP5-1187M17.10, IQSEC3, EPB41L1, PNMA3,
ERMN, NCS1, HCN2, CLIP3, OLFM2, AC255361.1, GAS7, TMEM151A, APLP1, SLC12A5, CAMK2B, RAB6B, SNPH, THRA, GABBR1, NDRG2, AK5, CALM3, DOCK3, VSNL1, YWHAG, OPALIN, NAP1L2, GPRC5B, PRKAR1B,
IGSF8, ABR, CLSTN3, UNC5A, CALM1, DLGAP3, SV2B, SLC6A7, FAM131B, SLC25A23, GNAO1, IDS, ANKRD24, PHYHIP, KCNH3, CAMKK2, DNAJC6, SNCB, CHRM1, KIF1A, PEX5L, PDXP, CPNE6, YWHAH, PTGDS,
STX1A, KCNJ4, NCDN, RAB3A, NAPB, NDRG4, GIT1, SYNGR3, CNTNAP1, MAPK8IP1, SCAMP5, STX1B, NYAP1, SYNGR1, LGI3, KIF3C, PNMA8B, TOLLIP, TUBB4A, KCNA2, SPTAN1, RAP1GAP, UNC13A, LYNX1, SLC22A17,
SYN2, SV2A, CPLX1, BCL2L2, STXBP1, FBXL16, NRGN, SNAP91, GRIN1, VAMP2, CEND1, MAP3K10, DNM1, FAM163B, MTURN, MGAT5B, ARHGEF4, DDN, PACSIN1, ADGRB2, ADAM11, CABP1, CA11, PCDHGC5, PIP5K1C,
PHF24, CHN1, ATP2B3, KCNJ9, FBXO2, SNAP25, SMIM10L2A, SCN2B, ATP2B2, PPP2R2C, BRSK1, CCK, SEPTIN5, SRCIN1, GABRD, TMEM235, NPTXR, DNAJB2, PDZD4, CADM3, MBP, BSN, QDPR, ADGRL1, SLC8A2
